# Corticotropin Activation of Cortisol Production

Organism: Rattus norvegicus
Source: SMPDB, Enrichment Map gene sets
Note: members projected from human orthologs

Genes (5):
Gngt1 Gnb1 Mc2r Pomc Prkacb

Identifier: SMP0000310
